hydroxymethylglutaryl-CoA reductase (NADPH) activity (GO:0004420)
Mus musculus, miEAA, GO Annotations indirect mature

microRNAs (1):
- mmu-miR-136-5p
